red nucleus
Mus musculus, Alliance of Genome Resources curated wild-type expression

Identifier: EMAPA:35724
Parent terms: is a brainstem nucleus; part of midbrain tegmentum
Aspect: anatomical structure

Genes expressed here (46):
- Pou4f1 (POU domain, class 4, transcription factor 1): (TS28, knock-in reporter) PMID:18280463; (TS27, immunohistochemistry) PMID:8645597; 1 more
- Elmo1 (engulfment and cell motility 1): (TS28, RNA in situ) PMID:31521773
- Dmrtb1 (DMRT-like family B with proline-rich C-terminal, 1): (TS26, RNA in situ) PMID:41630050; (TS28, RNA in situ) PMID:41630050
- Bsg (basigin): (TS28, RNA in situ) PMID:9572580
- Slc17a5 (solute carrier family 17 (anion/sugar transporter), member 5): (TS28, immunohistochemistry) PMID:16023578
- Dmrta2 (doublesex and mab-3 related transcription factor like family A2): (TS26, RNA in situ) PMID:41630050
- Mef2a (myocyte enhancer factor 2A): (TS28, immunohistochemistry) PMID:9013788
- Cadps2 (Ca2+-dependent activator protein for secretion 2): (TS28, immunohistochemistry) PMID:16506193
- Gfra4 (glial cell line derived neurotrophic factor family receptor alpha 4): (TS28, RNA in situ) PMID:10958791
- Fgf11 (fibroblast growth factor 11): (TS28, RNA in situ) PMID:10644718
- Trim9 (tripartite motif-containing 9): (TS28, western) PMID:20085810
- Trmt1l (tRNA methyltransferase 1 like): (TS28, knock-in reporter) PMID:17198746
- Nwd1 (NACHT and WD repeat domain containing 1): (TS28, immunohistochemistry) PMID:30004576
- Lingo1 (leucine rich repeat and Ig domain containing 1): (TS27, immunohistochemistry) PMID:18186492; (TS24, immunohistochemistry) PMID:18186492; 1 more
- Ntng1 (netrin G1): (TS27, RNA in situ) PMID:11804778
- Kitl (kit ligand): (TS28, RNA in situ) PMID:1811937
- Ostf1 (osteoclast stimulating factor 1): (TS28, knock-in reporter) PMID:28936620
- Sorcs3 (sortilin-related VPS10 domain containing receptor 3): (TS28, RNA in situ) PMID:24715575
- Flt3 (FMS-like tyrosine kinase 3): (TS28, RNA in situ) PMID:7917833
- Hspb8 (heat shock protein family B (small) member 8): (TS28, RNA in situ) PMID:22213583
- Rtn4r (reticulon 4 receptor): (TS28, RNA in situ) PMID:14664809
- Adam11 (a disintegrin and metallopeptidase domain 11): (TS28, RNA in situ) PMID:12088751
- Nos1 (nitric oxide synthase 1, neuronal): (TS27, immunohistochemistry) PMID:22262671
- Sv2a (synaptic vesicle glycoprotein 2a): (TS27, immunohistochemistry) PMID:23937191; (TS28, immunohistochemistry) PMID:23937191
- Stx12 (syntaxin 12): (TS28, immunohistochemistry) PMID:12172780; (TS26, immunohistochemistry) PMID:12172780
- Zfhx2 (zinc finger homeobox 2): (TS28, immunohistochemistry) PMID:23300874
- Clu (clusterin): (TS28, RNA in situ) PMID:18620027
- Elmo2 (engulfment and cell motility 2): (TS28, RNA in situ) PMID:31521773
- Kit (Kit proto-oncogene receptor tyrosine kinase): (TS28, RNA in situ) PMID:1811937
- Six3 (sine oculis-related homeobox 3): (TS27, RNA in situ) PMID:15973738
- Rmst (rhabdomyosarcoma 2 associated transcript (non-coding RNA)): (TS22, RNA in situ) PMID:20062813
- Cygb (cytoglobin): (TS28, RNA in situ) PMID:16899760
- Uqcrq (ubiquinol-cytochrome c reductase, complex III subunit VII): (TS28, RNA in situ) PMID:16901643
- Efna5 (ephrin A5): (TS26, RNA in situ) PMID:19576892; (TS27, RNA in situ) PMID:19576892; 3 more
- Crhr1 (corticotropin releasing hormone receptor 1): (TS28, RNA in situ) PMID:29786085
- Usp25 (ubiquitin specific peptidase 25): (TS24, RNA in situ) PMID:10644437
- Sema4f (sema domain, immunoglobulin domain (Ig), TM domain, and short cytoplasmic domain): (TS24, RNA in situ) PMID:21945643; (TS26, RNA in situ) PMID:21945643; 2 more
- Rtn4rl1 (reticulon 4 receptor-like 1): (TS28, RNA in situ) PMID:14664809
- Cntn6 (contactin 6): (TS28, RNA in situ) PMID:10717476; (TS27, RNA in situ) PMID:10717476
- Foxd4 (forkhead box D4): (TS27, RNA in situ) PMID:8530406
- Rimkla (ribosomal modification protein rimK-like family member A): (TS28, RNA in situ) PMID:21454531
- Hapln4 (hyaluronan and proteoglycan link protein 4): (TS28, immunohistochemistry) PMID:14550776
- Prmt8 (protein arginine N-methyltransferase 8): (TS28, immunohistochemistry) PMID:19576965
- Plp1 (proteolipid protein (myelin) 1): (TS28, immunohistochemistry) PMID:12966208
- Epha4 (Eph receptor A4): (TS27, immunohistochemistry) PMID:14516691; (TS28, immunohistochemistry) PMID:14516691
- Slc29a4 (solute carrier family 29 (nucleoside transporters), member 4): (TS28, RNA in situ) PMID:17408864; (TS28, immunohistochemistry) PMID:17408864
